# abdominal 3 ventral multidendritic neuron v'td2

Organism: Drosophila melanogaster
Source: Alliance of Genome Resources curated wild-type expression

Ventral multidendritic neuron v'td2 with its soma located in segment A3. It projects in the subesophageal zone (Qian et al., 2018).

Genes expressed here (2):
- Gr28a (Gustatory receptor 28a): (third instar larval stage, in situ reporter) PMID:29367405
- Gr89a (Gustatory receptor 89a): (third instar larval stage, in situ reporter) PMID:29367405

Identifier: FBbt:00002584
Parent terms: is a larval abdominal 3 neuron; is a larval abdominal ventral multidendritic neuron v'td2
